# GO0042692 muscle cell differentiation

Organism: Homo sapiens
Source: miEAA, miRWalk GO mature

microRNAs (81):
- hsa-let-7a-5p
- hsa-let-7b-5p
- hsa-let-7c-5p
- hsa-let-7d-5p
- hsa-let-7e-5p
- hsa-miR-1-3p
- hsa-miR-100-5p
- hsa-miR-106b-5p
- hsa-miR-122-5p
- hsa-miR-1226-3p
- hsa-miR-124-3p
- hsa-miR-125b-5p
- hsa-miR-128-3p
- hsa-miR-130b-3p
- hsa-miR-132-3p
- hsa-miR-137-3p
- hsa-miR-138-5p
- hsa-miR-141-3p
- hsa-miR-145-5p
- hsa-miR-148b-3p
- hsa-miR-149-5p
- hsa-miR-151a-3p
- hsa-miR-155-5p
- hsa-miR-16-5p
- hsa-miR-17-5p
- hsa-miR-183-5p
- hsa-miR-185-5p
- hsa-miR-192-5p
- hsa-miR-193b-3p
- hsa-miR-194-5p
- hsa-miR-195-5p
- hsa-miR-196a-5p
- hsa-miR-19b-3p
- hsa-miR-200a-3p
- hsa-miR-203a-3p
- hsa-miR-204-5p
- hsa-miR-20a-5p
- hsa-miR-21-5p
- hsa-miR-214-3p
- hsa-miR-215-5p
- hsa-miR-216a-5p
- hsa-miR-221-3p
- hsa-miR-222-3p
- hsa-miR-223-3p
- hsa-miR-224-5p
- hsa-miR-24-3p
- hsa-miR-26b-5p
- hsa-miR-27b-3p
- hsa-miR-27b-5p
- hsa-miR-296-3p
- hsa-miR-29a-3p
- hsa-miR-29b-3p
- hsa-miR-29c-3p
- hsa-miR-30a-3p
- hsa-miR-30a-5p
- hsa-miR-32-5p
- hsa-miR-320a-3p
- hsa-miR-324-5p
- hsa-miR-330-3p
- hsa-miR-331-3p
- hsa-miR-335-5p
- hsa-miR-342-3p
- hsa-miR-34a-5p
- hsa-miR-375-3p
- hsa-miR-425-5p
- hsa-miR-484
- hsa-miR-499a-5p
- hsa-miR-532-3p
- hsa-miR-590-3p
- hsa-miR-608
- hsa-miR-615-3p
- hsa-miR-652-3p
- hsa-miR-744-5p
- hsa-miR-769-3p
- hsa-miR-877-3p
- hsa-miR-9-5p
- hsa-miR-92a-3p
- hsa-miR-93-3p
- hsa-miR-93-5p
- hsa-miR-96-5p
- hsa-miR-98-5p
